Organism: Rattus norvegicus
Source: Rat Genome Database disease ontology annotations
Evidence codes: ISO sequence orthology

Genes annotated directly (3):
- F10 (coagulation factor X): ISO from ClinVar PMID:12028042
- Setd5 (SET domain containing 5): ISO from ClinVar PMID:25741868
- Znf408 (zinc finger protein 408): ISO from ClinVar PMID:23716654

Disease: Vitreous Hemorrhage
Hemorrhage into the VITREOUS BODY.
Identifier: DOID:9007302
Synonyms: Vitreous Hemorrhages
Parent terms: is a Eye Hemorrhage; is a vitreous disease
